Peripheral retinal neovascularization
Homo sapiens, Human Phenotype Ontology gene annotations

A type of retinal neovascularization that affects the periphery of the retina.

Identifier: HP:0030667
Parent terms: is a Retinal neovascularization

Genes with this phenotype in their diseases (2):
- CAPN5 (calpain 5): CAPN5-related vitreoretinopathy (OMIM:193235)
- LRP6 (LDL receptor related protein 6): (OMIM:621268)
